# 19597962-Table1

Organism: Homo sapiens
Source: Harmonizome dataset GeneSigDB Published Gene Signatures
Set type: PubMedID
Association: gene-PubMedID associations by PubMedID of publication reporting gene signature
Measurement: association by data aggregation

Genes (45):
- CNTN5 (contactin 5)
- MBP (myelin basic protein)
- HRNR (hornerin)
- AKAP10 (A-kinase anchoring protein 10)
- PLAGL1 (PLAG1 like zinc finger 1)
- SYNPO2 (synaptopodin 2)
- PAX1 (paired box 1)
- RASSF2 (Ras association domain family member 2)
- POLK (DNA polymerase kappa)
- KREMEN2 (kringle containing transmembrane protein 2)
- CCR5 (C-C motif chemokine receptor 5)
- SMYD3 (SET and MYND domain containing 3)
- AGO1 (argonaute RISC component 1)
- GPRC5C (G protein-coupled receptor class C group 5 member C)
- IQCF3 (IQ motif containing F3)
- KITLG (KIT ligand)
- GK2 (glycerol kinase 2)
- DNALI1 (dynein axonemal light intermediate chain 1)
- TGM5 (transglutaminase 5)
- RPH3AL (rabphilin 3A like (without C2 domains))
- ICOS (inducible T cell costimulator)
- CXCR4 (C-X-C motif chemokine receptor 4)
- UPK3B (uroplakin 3B)
- TRPV4 (transient receptor potential cation channel subfamily V member 4)
- GRM7 (glutamate metabotropic receptor 7)
- JAG1 (jagged canonical Notch ligand 1)
- KIF4A (kinesin family member 4A)
- BHMT (betaine--homocysteine S-methyltransferase)
- USP27X (ubiquitin specific peptidase 27 X-linked)
- ARG2 (arginase 2)
- SLC18A2 (solute carrier family 18 member A2)
- MT4 (metallothionein 4)
- ADGRB2 (adhesion G protein-coupled receptor B2)
- TCF4 (transcription factor 4)
- CASR (calcium sensing receptor)
- CDC42BPG (CDC42 binding protein kinase gamma)
- CD36 (CD36 molecule (CD36 blood group))
- APBA2 (amyloid beta precursor protein binding family A member 2)
- MYCBP2 (MYC binding protein 2)
- FGR (FGR proto-oncogene, Src family tyrosine kinase)
- IL13RA1 (interleukin 13 receptor subunit alpha 1)
- HSPA8 (heat shock protein family A (Hsp70) member 8)
- CYP1A1 (cytochrome P450 family 1 subfamily A member 1)
- LIFR (LIF receptor subunit alpha)
- GPBAR1 (G protein-coupled bile acid receptor 1)

Study: PMID:19597962
Link: http://genesigdb.org/genesigdb/signaturedetail.jsp?signatureId=19597962-Table1
